Phenotype: abnormal nasolacrimal duct morphology
Species: Mus musculus
Database: Mouse Genome Informatics, Mammalian Phenotype annotations of single-gene genotypes
Description: any structural anomaly of the paired channels leading from the lacrimal sacs to the inferior meatus of the nose, through which tears are conducted through the nasal cavity
Identifier: MP:0008969
Synonyms: abnormal nasal duct morphology; abnormal naso-lacrimal duct morphology
Parent terms: is a abnormal lacrimal apparatus morphology
Child terms with annotated genes: absent nasolacrimal duct (1)

Genes whose perturbation gives this phenotype (2):
- Foxc1 (forkhead box C1): Foxc1<tm1Blh>/Foxc1<tm1Blh> PMID:16470615
- Kat6b (K(lysine) acetyltransferase 6B): Kat6b<Gt(pKC199)1Pgr>/Kat6b<Gt(pKC199)1Pgr> PMID:10821753

Further genes annotated to more specific terms (1):
Aldh1a3
